Organism: Homo sapiens
Source: Rat Genome Database disease ontology annotations
Evidence codes: EXP inferred from experiment

Genes annotated directly (1):
- NDRG1 (N-myc downstream regulated 1): EXP from CTD PMID:15341671

Further genes annotated to more specific terms (18):
AMHR2 CDKN2A CHEK2 CSF3 DMD FANCM FLT1 HMGA1 KIT MED12 PTGS2 SDHA SDHB SDHC TERT TP53 USP18 XRN2

Disease: smooth muscle tumor
A tumor composed of smooth muscle tissue, as opposed to leiomyoma, a tumor derived from smooth muscle.
Identifier: DOID:4310
Synonyms: Smooth Muscle Tumors
Parent terms: is a muscle benign neoplasm
Child terms with annotated genes: smooth muscle cancer (18)
